GOBP_TRANSCRIPTION_DEPENDENT_TETHERING_OF_RNA_POLYMERASE_II_GENE_DNA_AT_NUCLEAR_PERIPHERY
Mus musculus, MSigDB 2026.2.Mm, GO biological process

transcription-dependent tethering of RNA polymerase II gene DNA at nuclear periphery

Exact source: GO:0000972

Members (8):
Ldb1 Nup107 Nup133 Nup155 Nup160 Nup98 Pcid2 Rae1
